# adenine and adenosine salvage III

Organism: Mus musculus
Source: MouseCyc, ConsensusPathDB

Genes (6):
- Ada (adenosine deaminase)
- Adad1 (adenosine deaminase domain containing 1)
- Adad2 (adenosine deaminase domain containing 2)
- Adarb1 (adenosine deaminase, RNA-specific, B1)
- Hprt1 (hypoxanthine phosphoribosyltransferase 1)
- Pnp (purine-nucleoside phosphorylase)
